insulin-like growth factor receptor activity
Macaca mulatta, Gene Ontology annotations

Combining with insulin-like growth factor receptor ligand and transmitting the signal across the plasma membrane to initiate a change in cell activity.

Identifier: GO:0005010
Synonyms: IGF receptor activity; IGF-activated receptor activity; insulin-like growth factor-activated receptor activity
Parent terms: is a transmembrane receptor protein tyrosine kinase activity
Aspect: molecular function
Evidence codes: IEA electronic annotation

Genes annotated directly (1):
- IGF1R (insulin like growth factor 1 receptor): enables, IEA
